# cryptorchidism

Organism: Homo sapiens
Source: Harmonizome dataset GeneRIF Biological Term Annotations
Set type: biological term
Association: gene-biological term associations from literature-supported statements describing functions of genes
Measurement: association by literature curation

Cryptorchidism (derived from the Greek κρυπτός, kryptos, meaning hidden and ὄρχις, orchis, meaning testicle) is the absence of one or both testes from the scrotum. It is the most common birth defect regarding male genitalia. In unique cases, cryptorchidism can develop later in life, often as late as young adulthood. About 3% of full-term and 30% of premature infant boys are born with at least one undescended testis. However, about 80% of cryptorchid testes descend by the first year of life (the majority within three months), making the true incidence of cryptorchidism around 1% overall. Cryptorchidism is distinct from monorchism the condition of having only one testicle. (Experimental Factor Ontology, EFO_0004562)

Genes (18):
- AMH (anti-Mullerian hormone)
- SPAG5 (sperm associated antigen 5)
- FGFR1 (fibroblast growth factor receptor 1)
- STRBP (spermatid perinuclear RNA binding protein)
- RXFP2 (relaxin family peptide receptor 2)
- ESR2 (estrogen receptor 2)
- HLA-DRB1 (major histocompatibility complex, class II, DR beta 1)
- AR (androgen receptor)
- RAF1 (Raf-1 proto-oncogene, serine/threonine kinase)
- SOS1 (SOS Ras/Rac guanine nucleotide exchange factor 1)
- NR5A1 (nuclear receptor subfamily 5 group A member 1)
- ESR1 (estrogen receptor 1)
- ANOS1 (anosmin 1)
- INSL3 (insulin like 3)
- AZF1
- DAZ1 (deleted in azoospermia 1)
- DEL9P (Chromosome 9p deletion syndrome)
- HLA-DQB1 (major histocompatibility complex, class II, DQ beta 1)
